ZBTB20 (zinc finger and BTB domain containing 20)
Homo sapiens, ChEA3 tissue library, hematopoietic

Content: genes co-expressed with the factor in samples of this tissue

Co-expressed genes (300):
RPL5P24, GOT2P3, GTF3AP2, AC006509.7, RP11-498M14.1, RPS26P43, RP11-113I24.1, NPM1P29, SLITRK2, CHST5, PDGFA, ZNF688, BCDIN3D, CACNA1A, F2, RP11-93O17.2, MTHFD2P1, KLLN, RP1-197J16.2, SRGNP1, CELF4, EYA1, RP11-468N14.3, OR6C73P, CAMK2B,
VN1R70P, CDY14P, CDY23P, ELOCP17, RP11-163O19.3, CACNA1D, GABBR2, RP11-598F17.2, RP11-80F22.16, NOVA1, SYF2P1, CTD-2062F14.2, RP11-144A16.4, RP11-75A5.1, ELOCP10, ELOCP34, RP11-468N14.7, RP11-955H22.2, RP11-475F14.1, AC137527.2, AC009947.2, RP13-359K18.1, RP11-153F5.2, AGPAT5P1, AC010154.2,
RP13-34L8.8, MTND4LP3, RP11-121C1.1, AC007557.5, RP1-202I21.3, SLC25A1P2, CTB-147N14.7, ELOCP4, WBP1LP5, RP1-107N3.2, RP11-564H18.1, OR5AQ1P, CYP3A137P, RP11-932O9.3, AC006335.10, MTND5P22, USP9YP8, RP11-657G5.2, RP11-521D12.4, AC063956.1, AC063956.2, TSPY21P, RP11-17E15.1, AP000351.4, RP11-529J17.5,
FXYD6P3, RP11-627K11.5, IGHVII-62-1, RP11-105L10.1, AC005042.1, AC006499.9, AC007322.5, AC008622.1, AC008641.1, AC011380.1, AC012363.1, AC016734.1, AC018902.1, AC022210.1, AC026449.1, AC055866.1, AC069499.1, AC073130.2, AC091304.1, AC098784.1, AC104581.1, AC105009.1, AC126407.1, AL049872.1, AL138751.1,
AL158839.1, AL356135.1, AP001888.1, CR759815.1, CR847794.1, CT476828.15, CT476828.7, CT476828.8, CTD-2031P19.4, GU182354.5, GU182358.3, HCG19P, IGHD1-1, IGHD1-14, IGHD1-20, IGHD1-26, IGHD1-7, IGHD1OR15-1A, IGHD1OR15-1B, IGHD2-21, IGHD4-11, IGHD4-17, IGHD4-23, IGHD4-4, IGHD4OR15-4A,
IGHD4OR15-4B, IGHD5-12, IGHD5-18, IGHD5-24, IGHD5-5, IGHD5OR15-5A, IGHD5OR15-5B, IGHD6-13, IGHD6-19, IGHD6-25, IGHD6-6, IGHD7-27, IGHV1OR16-2, IGHVIII-22-2, KRT18P53, NMTRS-TGA3-1, RP1-66C13.2, RP11-145M9.2, RP11-157B13.10, RP11-23E10.5, RP11-324E6.8, RP11-395E19.5, RP11-432M8.4, RP11-435I10.6, RP11-467N20.8,
RP11-552E4.4, RP6-166C19.17, RP6-166C19.18, RP6-166C19.20, RP6-166C19.23, RPL41P5, TRBD1, TRDD1, TRDD2, TRDD3, TSPY16P, USP9YP22, USP9YP24, WI2-1043J20.1, AC087651.1, GS1-388B5.8, RP1-209B9.2, CH17-184J24.5, RP1-138A5.2, RP11-483E23.12, RP11-536P16.11, AC087499.8, CTD-2057D4.2, RP11-507A3.1, CH17-223I5.7,
CT47A6, RP5-1193P9.2, RP13-177J6.1, RP13-177J6.2, TRAPPC2P9, GU182354.3, RP1-37N7.7, ELOCP13, CTD-2579N5.4, RP11-373F14.2, RP11-42I10.3, TSPY18P, TSPY19P, RP11-485B17.12, KRTAP5-14P, KRTAP9-11P, RP6-166C19.12, RP6-166C19.13, RP6-166C19.15, RP6-166C19.16, RP6-166C19.19, RP6-166C19.21, RP11-790L1.3, DUX4L12, RP4-608O15.3,
AL135842.1, RP11-1236K1.11, RP11-568A7.1, RP11-167H9.1, RP11-492L8.1, RPS27AP14, PRAMEF28P, KSR1P1, AC004386.3, RP11-726G23.8, RP11-700E23.3, REXO1L4P, RP5-1014O16.9, MRPS17P3, ELOCP5, GU182353.5, RP11-160K17.1, RP1-232L24.5, PLA2G12AP2, AL133475.1, RCC2P2, GU182355.5, RP11-1437A8.7, RP11-23E10.7, OR9G2P,
RP5-901A4.5, CTD-2194M22.1, MTND1P1, CTC-457E21.7, ELOCP11, ELOCP16, RP11-37O16.8, RP11-468N14.8, RP11-702M1.2, XKRYP4, XKRYP5, MTCO3P46, RP11-575N15.1, GU182352.6, RP11-450H5.4, AC009518.3, CTA-21C21.1, RP3-393B19.1, RPL7AP72, RBM22P7, RP11-14J16.1, MEF2AP1, RP11-248E9.4, RP11-148O7.2, TAAR7P,
RAC1P6, HMGN1P34, RBMY2XP, AC007274.5, RP11-484M3.5, AC073464.6, PGBD4P6, DEFB117, TRIM60P10Y, MSX1, RP4-667H12.4, AC006445.1, CRPP1, IGHVIII-5-1, HLA-DQB3, IGKV3-34, IGHVIII-25-1, IGHD2OR15-2A, IGHD2OR15-2B, OR5G1P, NDUFA5P7, AC009121.1, PPM1N, RP11-80N2.2, RP11-380I20.2,
ELOCP15, ELOCP8, RP11-295P22.3, GS1-388B5.6, CTD-2331H12.9, AC007274.2, RP4-655L22.5, RP11-510N19.3, GAPDHP53, RP1-302D9.5, RP11-111N20.4, RP5-1021I20.7, AC073465.2, RP11-366N18.2, RP11-593F5.1, RP11-488I4.2, HLA-N, HSPE1P24, CYP2C59P, TSPY24P, RP11-494I9.1, CH17-184J24.3, CH17-184J24.4, CH17-220P3.1, CH17-220P3.2
